microRNA set: GO0016491 oxidoreductase activity
Species: Homo sapiens
Database: miEAA, miRWalk GO mature

microRNAs (77):
- hsa-miR-153-3p
- hsa-miR-23b-3p
- hsa-miR-99a-5p
- hsa-miR-103a-3p
- hsa-miR-455-3p
- hsa-miR-30a-5p
- hsa-miR-185-5p
- hsa-miR-373-3p
- hsa-miR-193b-3p
- hsa-miR-1-3p
- hsa-miR-20a-5p
- hsa-miR-21-5p
- hsa-miR-33a-5p
- hsa-miR-19b-3p
- hsa-miR-15a-5p
- hsa-miR-186-5p
- hsa-miR-130b-3p
- hsa-miR-26b-5p
- hsa-miR-27b-3p
- hsa-miR-30c-5p
- hsa-miR-18a-3p
- hsa-miR-142-3p
- hsa-miR-25-3p
- hsa-miR-296-3p
- hsa-miR-106b-3p
- hsa-miR-339-5p
- hsa-miR-7-5p
- hsa-miR-106b-5p
- hsa-miR-328-3p
- hsa-miR-197-3p
- hsa-miR-124-3p
- hsa-miR-98-5p
- hsa-miR-877-3p
- hsa-miR-760
- hsa-miR-100-5p
- hsa-miR-215-5p
- hsa-miR-484
- hsa-miR-31-5p
- hsa-miR-18a-5p
- hsa-miR-378a-3p
- hsa-miR-137-3p
- hsa-miR-615-3p
- hsa-miR-488-3p
- hsa-miR-149-5p
- hsa-miR-375-3p
- hsa-miR-92a-3p
- hsa-miR-192-5p
- hsa-miR-125b-5p
- hsa-miR-421
- hsa-miR-340-5p
- hsa-miR-26a-5p
- hsa-miR-744-5p
- hsa-miR-155-5p
- hsa-miR-93-5p
- hsa-miR-935
- hsa-miR-17-5p
- hsa-miR-15b-5p
- hsa-miR-940
- hsa-miR-500a-5p
- hsa-miR-132-3p
- hsa-miR-128-3p
- hsa-miR-1276
- hsa-miR-9-5p
- hsa-miR-182-5p
- hsa-miR-148b-3p
- hsa-miR-24-3p
- hsa-miR-941
- hsa-miR-16-5p
- hsa-miR-324-3p
- hsa-miR-488-5p
- hsa-miR-133a-3p
- hsa-miR-335-5p
- hsa-miR-107
- hsa-miR-378a-5p
- hsa-miR-210-3p
- hsa-let-7b-5p
- hsa-miR-320a-3p
